Curated Gene Ontology annotations of one organism
Evidence codes: IDA direct assay; IEP expression pattern; IMP mutant phenotype; IPI physical interaction; ISS sequence or structural similarity

acetylcholine binding (molecular function, GO:0042166)
- Acetylcholine receptor, alpha1-beta1-gamma-delta: enables, IDA PMID:22841691

acetylcholine-gated monoatomic cation-selective channel activity (molecular function, GO:0022848)
- Acetylcholine receptor, alpha1-beta1-gamma-delta: enables, IMP PMID:22622285

chondroitin 6-sulfotransferase activity (molecular function, GO:0008459)
- CHST3 (Carbohydrate sulfotransferase 3): enables, ISS

keratan sulfotransferase activity (molecular function, GO:0045130)
- CHST3: enables, ISS

quinone reductase (NADPH) activity (molecular function, GO:0003960)
- P19333 (Putative NADPH-dependent quinone oxidoreductase VAT-1): enables, ISS

transmitter-gated monoatomic ion channel activity involved in regulation of postsynaptic membrane potential (molecular function, GO:1904315)
- CHRNG (Acetylcholine receptor subunit gamma): enables, ISS

acetylcholine receptor signaling pathway (biological process, GO:0095500)
- CHRNG: involved in, IMP PMID:22622285
- chrnd (Acetylcholine receptor subunit delta): involved in, IMP PMID:22622285
- CHRNA1 (Acetylcholine receptor subunit alpha): involved in, IMP PMID:22622285
- CHRNB1 (Acetylcholine receptor subunit beta): involved in, IMP PMID:22622285
- Acetylcholine receptor, alpha1-beta1-gamma-delta: involved in, IMP PMID:22622285

chondroitin sulfate proteoglycan biosynthetic process (biological process, GO:0050650)
- CHST3: involved in, ISS

acetylcholine-gated channel complex (cellular component, GO:0005892)
- CHRNG: part of, IPI PMID:2040627
- chrnd: part of, IPI PMID:2040627
- CHRNA1: part of, IPI PMID:2040627
- CHRNB1: part of, IPI PMID:2040627

cytosol (cellular component, GO:0005829)
- dnajc5 (DnaJ homolog subfamily C member 5): located in, ISS

melanosome (cellular component, GO:0042470)
- dnajc5: located in, ISS

membrane (cellular component, GO:0016020)
- dnajc5: located in, ISS

plasma membrane (cellular component, GO:0005886)
- CHRNA1: located in, ISS
- dnajc5: located in, ISS

postsynaptic membrane (cellular component, GO:0045211)
- CHRNA1: located in, ISS

synaptic vesicle membrane (cellular component, GO:0030672)
- P13701 (Synaptobrevin): is active in, IDA PMID:3380805; is active in, IEP PMID:3380805

Organism: Tetronarce californica
